# PSMF1

Organism: Homo sapiens
Source: Harmonizome dataset MSigDB Cancer Gene Co-expression Modules
Set type: co-expressed gene
Association: gene-gene associations by co-expression of genes across collections of microarray samples
Measurement: gene expression by microarray or RNA-seq

proteasome (prosome, macropain) inhibitor subunit 1 (PI31). The 26S proteasome is a multicatalytic proteinase complex with a highly ordered structure composed of 2 complexes, a 20S core and a 19S regulator. The 20S core is composed of 4 rings of 28 non-identical subunits; 2 rings are composed of 7 alpha subunits and 2 rings are composed of 7 beta subunits. The 19S regulator is composed of a base, which contains 6 ATPase subunits and 2 non-ATPase subunits, and a lid, which contains up to 10 non-ATPase subunits. Proteasomes are distributed throughout eukaryotic cells at a high concentration and cleave peptides in an ATP/ubiquitin-dependent process in a non-lysosomal pathway. An essential function of a modified proteasome, the immunoproteasome, is the processing of class I MHC peptides. This gene encodes a protein that inhibits the activation of the proteasome by the 11S and 19S regulators. Alternative transcript variants have been identified for this gene. [provided by RefSeq, Jul 2008] (NCBI Entrez Gene Database, 9491)

Genes (164):
TANC2, NFYB, COX6A2, EP400, AMMECR1, TMEM11, ARFGEF2, GLE1, DIMT1, EPHB2, PIAS2, MC5R, PHF10, KANK3, TRIM24, ZNF133, MICAL3, ZNF500, SULT4A1, MSL3, ERC1, SLC33A1, TFDP2, RBBP8, UPK1A,
COLQ, SLC24A1, TMEM184B, ERCC2, PHF21A, CYP11A1, BPHL, PCF11, INPP5E, PAXIP1, ARHGAP12, POU6F2, LPGAT1, CSTF3, KLHDC10, SLC35B1, CDK13, PARVB, TTLL5, BTD, CACNB2, RPS6KA5, SULT2B1, ZBTB17, FIG4,
ESR1, PIGR, POLR2K, BNIP1, DPT, GRIP2, ATRX, CPEB3, POU6F1, ZBTB22, AMFR, GSK3B, ZNF134, NMT1, IFT27, CDYL, UTRN, KANK2, TBX19, CLPX, MFN1, IL13, KRT33A, REV3L, FRYL,
UBE4B, ATP6V0A2, CNTN6, SLC30A3, DTNA, NKRF, WBP4, NFX1, C1orf216, WDR47, SMG1, ZNF32, FUT6, CNKSR1, POFUT2, PIK3CB, TAF5L, ST13, KLHL18, GJB5, DAPK2, EXTL3, CAMK2G, TTI1, SYT5,
ZNF592, CACNB1, CPSF4, GPR15, FNTB, NTNG2, MGA, PPP2R5B, RUNX1, NR2C1, TBCE, PAX9, TAF2, AQP7, MT4, GPR19, PLEKHB1, CHD9, JRK, CHD3, OSR1, BARX2, KIAA0586, TBC1D22A, BRCA1,
OR2F1, PIGF, P2RY10, NRTN, GRIK5, ZP2, SPAST, CTRL, HOXD4, IMPA1, ADCY3, POP4, ITIH4, GARRE1, NUMB, IKBKE, WIPF2, SEZ6L, HTR7, SLC4A3, FOSL1, RNF14, DNAJC16, KRT86, NR1I2,
GPATCH8, TMEM94, LTBP4, PSMF1, NCKIPSD, SLC16A5, MSH3, PTEN, ZNF710, SCAMP1, KRR1, TMCC1, PPP1R3D, BRD1

Link: http://www.broadinstitute.org/gsea/msigdb/cards/MORF_PSMF1
